Organism: Macaca mulatta
Source: Gene Ontology annotations
Aspect: molecular function
Evidence codes: IEA electronic annotation

Genes annotated directly (1):
- UCHL3 (ubiquitin C-terminal hydrolase L3): enables, IEA

GO term: cysteine-type deNEDDylase activity
An thiol-dependent isopeptidase activity that cleaves NEDD8 from a target protein to which it is conjugated.
Identifier: GO:0140757
Parent terms: is a cysteine-type peptidase activity; is a deNEDDylase activity
